Organism: Homo sapiens
Source: Enrichr library Rare Diseases AutoRIF ARCHS4 Predictions
Set type: genes associated with a disease
Resource: https://amp.pharm.mssm.edu/geneshot/

Genes (200):
ABCA4, AC008072.1, AC156455.2, ACOT11, ADAM32, ADAMTSL3, AFG2A, AL023806.1, ALMS1, ANKLE1, AP002962.1, AP006285.1, AP006285.2, AP4S1, ARHGAP11B, ARHGAP28, ASB3, ASB4, ASPA, BARD1, BCO1, BEST3, C2orf92, CA14, CATSPERG,
CCDC122, CCDC150, CCDC158, CCDC169, CCDC30, CDKL1, CEP112, CEP152, CEP43, CFAP69, CFAP74, CFAP92, CHAF1B, CHD7, CNR2, CRPPA, CTC-281F24.3, CTD-2554C21.2, CYB5R5, CYP46A1, DCDC1, DNAL1, DNMT3A, DRC8, DYNAP,
EFCAB12, EFCAB3, EFCAB6, EFHC1, EIF4E, EPB41L4A, EPPIN, ESCO2, EYS, FAM153CP, FAM221A, FAM228B, FAM47E, FANCD2, FBXO15, FBXO48, FER1L5, FGF13, FOXL2NB, FRK, GEN1, GLB1L3, GLIPR1L2, GNAT1, GRM6,
GSG1, GSTO2, GTF2IP7, HCAR1, HLA-L, HTN1, IMPG1, IMPG2, INO80C, INTU, IQCF3, KCNA7, KCNV1, KIAA0586, KIAA2012, LCLAT1, LDHAL6CP, LHFPL5, LINC02898, LRRC74B, MARCKSL1P2, MCF2L2, MCM8, MEIOC, MMS22L,
MTRFR, MYCBPAP, MYLK3, NCMAP, NPFFR1, NXNL2, OLA1P3, OPRD1, OR11A1, PAAF1, PCARE, PCDHGA8, PDE6A, PKD1L2, PLEKHD1, POU5F2, PTGR2, RANBP17, RBP3, RCVRN, RGR, RHO, RILPL1, RLBP1, RNFT2,
RORB, RP11-111M22.2, RP11-113D6.10, RP11-124L9.2, RP11-153M7.3, RP11-15G8.1, RP11-307A17.2, RP11-358L22.2, RP11-386I23.1, RP11-455G16.1, RP11-515E23.1, RP11-536C10.3, RP11-551L14.4, RP11-628J14.1, RP11-646I6.3, RP11-749H20.3, RP1L1, RP5-1000K24.2, RPAP2, SAG, SCLY, SFXN2, SKA1, SKA2, SLC14A2,
SLC22A25, SLC36A2, SLC5A5, SLC6A20, SPATA17, SPATA6L, STK33, STPG1, STRN3, TCF23, TCTN1, TEX35, TEX9, TMEM212, TMEM68, TOGARAM2, TPRXL, TRAPPC3L, TRIM59, TRIM73, VSX2, WDR62, WTIP, XPNPEP3, XRCC2,
YWHAQP5, ZBTB8A, ZBTB8B, ZC3H11D, ZDHHC15, ZNF19, ZNF233, ZNF273, ZNF37A, ZNF385C, ZNF431, ZNF471, ZNF519, ZNF619, ZNF621, ZNF626, ZNF66, ZNF670-ZNF695, ZNF713, ZNF793, ZNF8, ZNF814, ZNF99, ZNG1A, ZYG11A

Set: Goldmann-Favre syndrome
